# mRNA cleavage and polyadenylation specificity factor complex

Organism: Bos taurus
Source: Gene Ontology annotations
Aspect: cellular component
Evidence codes: IBA biological aspect of ancestor; IEA electronic annotation; ISS sequence or structural similarity

A multisubunit complex that binds to the canonical AAUAAA hexamer and to U-rich upstream sequence elements on the pre-mRNA, thereby stimulating the otherwise weakly active and nonspecific polymerase to elongate efficiently RNAs containing a poly(A) signal.

Genes annotated directly (12):
- LOC112445820 (RNA polymerase II subunit A C-terminal domain phosphatase SSU72-like): part of, IBA
- TUT1 (terminal uridylyl transferase 1, U6 snRNA-specific): part of, ISS
- CSNK1A1 (casein kinase 1 alpha 1): colocalizes with, ISS
- CPSF3 (cleavage and polyadenylation specific factor 3): part of, IEA; ISS; IBA
- ZC3H3 (zinc finger CCCH-type containing 3): part of, IEA
- E1BAB2: part of, IBA
- CPSF1 (cleavage and polyadenylation specific factor 1): part of, ISS; IBA
- CSTF2 (cleavage stimulation factor subunit 2): part of, ISS; IBA
- CPSF2 (cleavage and polyadenylation specific factor 2): part of, IEA; ISS; IBA
- SSU72 (SSU72 homolog, RNA polymerase II CTD phosphatase): part of, IBA
- NUDT21 (nudix hydrolase 21): part of, IEA
- CPSF4 (cleavage and polyadenylation specific factor 4): part of, ISS; IBA

Genes annotated directly: part of, IBA; IEA (4):
WDR33, CPSF6, CPSF7, SYMPK

Identifier: GO:0005847
Parent terms: is a mRNA cleavage factor complex
